Organism: Homo sapiens
Source: Harmonizome dataset Roadmap Epigenomics Histone Modification Site Profiles (part 2 of 2)
Set type: histone modification site profile
Association: gene-histone modification site profile associations by modification of histone near gene in cell or tissue
Measurement: histone DNA-binding by ChIP-seq

Genes, continued:
MPV17L2, MPZL3, MRE11, MREG, MRM2, MRM3, MRNIP, MROH8, MRPL11, MRPL13, MRPL14, MRPL15, MRPL16, MRPL18, MRPL19, MRPL2, MRPL20, MRPL23, MRPL30, MRPL32, MRPL37, MRPL38, MRPL39, MRPL45, MRPL45P2,
MRPL46, MRPL47, MRPL49, MRPL50, MRPL55, MRPL58, MRPL9, MRPS10, MRPS11, MRPS12, MRPS14, MRPS15, MRPS16, MRPS17, MRPS18A, MRPS2, MRPS21, MRPS23, MRPS27, MRPS28, MRPS31, MRPS33, MRPS35, MRPS7, MRPS9,
MRRF, MRS2, MRTFA, MRTFB, MRTO4, MSANTD2, MSANTD3, MSANTD4, MSH3, MSL3B, MSMO1, MSRA, MSRB1, MST1R, MSTO1, MSTO2P, MSX2P1, MT1DP, MT1F, MT1IP, MT1L, MT3, MTA1, MTA3, MTAP,
MTARC2, MTBP, MTCP1, MTERF1, MTERF2, MTERF4, MTF1, MTFR2, MTG2, MTHFR, MTHFS, MTHFSD, MTIF2, MTMR8, MTMR9, MTREX, MTRF1, MTRF1L, MTRR, MTSS1, MTUS1, MTX1, MTX3, MUL1, MUM1,
MUTYH, MVB12A, MVD, MVK, MX1, MXD1, MYBL1, MYCBP, MYCBPAP, MYCL, MYCNOS, MYD88, MYDGF, MYH10, MYH7B, MYL6B, MYLK-AS1, MYNN, MYO18A, MYO1B, MYO1D, MYO1E, MYO1F, MYO5A, MYO5C,
MYO6, MYO9A, MYOF, MYORG, MYSM1, MYZAP, MZT1, MZT2A, MZT2B, N4BP2, N4BP2L2, NAA25, NAA35, NAA38, NAA40, NAA50, NAA60, NAB2, NABP2, NACC1, NACC2, NADK2, NAGK, NAGPA, NANOS1,
NANP, NANS, NAP1L2, NAP1L3, NAP1L5, NAPEPLD, NARS2, NAT14, NAT9, NAXD, NAXE, NBAS, NBPF1, NBPF11, NBPF3, NBR1, NBR2, NCAPD2, NCAPG2, NCBP1, NCBP2, NCK1, NCKAP1, NCKAP5L, NCKIPSD,
NCMAP, NCOA7, NCOR1, NCR1, NDC80, NDFIP2, NDOR1, NDRG3, NDUFA10, NDUFA11, NDUFA13, NDUFA2, NDUFA5, NDUFA6, NDUFA8, NDUFA9, NDUFAF1, NDUFAF4, NDUFAF5, NDUFAF6, NDUFB1, NDUFB10, NDUFB11, NDUFB2, NDUFB3,
NDUFB5, NDUFB6, NDUFB7, NDUFB9, NDUFS1, NDUFS3, NDUFS4, NDUFS7, NDUFV1, NDUFV3, NECAB3, NECTIN1, NECTIN2, NEDD1, NEDD4L, NEDD8, NEDD8-MDP1, NEFL, NEIL2, NEK2, NEK4, NEK9, NEMP1, NEO1, NEU1,
NEU3, NEURL1, NEURL2, NEURL3, NFATC2IP, NFE2L1, NFIA, NFIC, NFKBID, NFKBIZ, NFRKB, NFX1, NFYA, NGDN, NGLY1, NHEJ1, NHLRC1, NHLRC2, NHLRC4, NHP2, NICN1, NICOL1, NID1, NIF3L1, NIFK,
NIN, NINL, NIP7, NIPA2, NIPAL1, NIPAL4, NIPBL, NIPSNAP1, NIPSNAP2, NIPSNAP3A, NIPSNAP3B, NIT1, NIT2, NKAPD1, NKD1, NKRF, NKX2-2, NLRC3, NME1, NME1-NME2, NME4, NME6, NME7, NME9, NMNAT1,
NMRK1, NMT1, NMT2, NMUR1, NOAZFP, NOC4L, NOCT, NOL10, NOL4L, NOL6, NOL7, NOL8, NOP14-AS1, NOP16, NOP2, NOP9, NOS1AP, NOTCH1, NPC2, NPHP1, NPHP4, NPL, NPM3, NPPC, NPR3,
NQO1, NQO2, NR1H3, NR4A3, NR6A1, NRBF2, NRBP2, NRCAM, NRF1, NRG2, NRGN, NRIP1, NRIP3, NRXN2, NSDHL, NSG1, NSL1, NSMCE2, NSRP1, NSUN2, NSUN3, NT5C, NT5C3B, NT5DC3, NTHL1,
NTN1, NTN4, NTPCR, NUBPL, NUCB2, NUCLEOLIN, NUDCD1, NUDCD2, NUDT11, NUDT12, NUDT13, NUDT14, NUDT16, NUDT16L1, NUDT16L2P, NUDT17, NUDT2, NUDT21, NUDT22, NUDT3, NUDT5, NUDT6, NUDT7, NUDT8, NUF2,
NUFIP1, NUMA1, NUMBL, NUP107, NUP133, NUP188, NUP214, NUP35, NUP42, NUP50, NUP54, NUP58, NUP62CL, NUP85, NUP88, NUP93, NVL, NXF1, NXPE3, NXPH4, OAF, OAS3, OASL, OAT, OAZ2,
OAZ3, OBI1, OCRL, ODAD4, ODF2L, OFD1, OGFOD1, OGFRL1, OLA1, OLFML2B, OLMALINC, OMA1, OPA3, OPHN1, OR2L13, ORC1, ORC2, ORC3, ORC5, ORMDL2, OS9, OSBP2, OSBPL11, OSBPL1A, OSBPL3,
OSBPL6, OSCP1, OSGEP, OST4, OSTC, OSTF1, OSTM1, OTUB2, OVOL1, OXNAD1, OXSR1, OXT, P3H1, P3H4, P4HA2, PA2G4, PABPC1L, PABPN1, PACRG, PACS2, PACSIN2, PACSIN3, PAF1, PAFAH1B3, PAFAH2,
PAH, PAIP2B, PAK1, PAK4, PAK6-AS1, PALB2, PALS1, PALS2, PAN3, PAN3-AS1, PANK3, PAPSS1, PAPSS2, PARD6B, PARG, PARP14, PARP16, PARP2, PARP3, PARP4, PARPBP, PARS2, PASK, PATJ, PATL1,
PAWR, PAXBP1, PAXX, PBK, PC, PCBD1, PCBD2, PCBP1, PCBP4, PCCA, PCCB, PCDH1, PCDH17, PCDH18, PCDH9, PCDHGB2, PCGF3, PCID2, PCIF1, PCLAF, PCMTD1, PCNA-AS1, PCNX2, PCOTH, PCYOX1L,
PCYT1A, PDAP1, PDCD1, PDCD10, PDCD11, PDCD1LG2, PDCD2, PDCD2L, PDCD5, PDCD6IP, PDE1B, PDE4A, PDE6D, PDE8B, PDHA1, PDHB, PDHX, PDIA5, PDK3, PDLIM7, PDSS1, PDSS2, PDXDC1, PDXDC2P-NPIPB14P, PDXP,
PDZD11, PEA15, PEAK3, PEBP1, PELO, PEMT, PER2, PERP, PES1, PET100, PET117, PEX11A, PEX11G, PEX13, PEX3, PEX39, PEX7, PFDN1, PFDN2, PFDN5, PFKFB2, PFKM, PFN2, PGAP3, PGAP6,
PGBD2, PGCKA1, PGF, PGLS, PGM2L1, PGPEP1, PGS1, PHACTR4, PHAF1, PHB1, PHB2, PHC1, PHETA1, PHF1, PHF10, PHF19, PHF5A, PHF7, PHIP, PHKA2, PHKB, PHKG2, PHLDA2, PHLDA3, PHOSPHO1,
PHOSPHO2, PHOSPHO2-KLHL23, PHTF1, PIANP, PIAS3, PIAS4, PICK1, PIGA, PIGB, PIGF, PIGG, PIGK, PIGP, PIGU, PIGV, PIGX, PIGY, PIH1D1, PIH1D2, PIK3AP1, PIK3CA, PIK3IP1, PIK3R2, PIKFYVE, PILRB,
PIMREG, PIN4, PINX1, PIP4K2C, PIP5K1B, PISD, PITHD1, PITPNB, PITRM1, PITX3, PJA1, PKD2, PKD2L2, PKN1, PKN2, PKNOX1, PKNOX2, PLA2G12A, PLA2G4C, PLAAT5, PLAG1, PLAGL1, PLAGL2, PLAU, PLCB2,
PLCD3, PLCG2, PLCXD1, PLD1, PLD2, PLD3, PLEKHA7, PLEKHA8P1, PLEKHH1, PLEKHH2, PLEKHJ1, PLEKHM1P1, PLEKHM2, PLEKHM3, PLGRKT, PLIN2, PLK1, PLK2, PLK4, PLLP, PLPP1, PLPPR5, PLS1, PLSCR1, PLXNA2,
PM20D1, PM20D2, PML, PMM1, PMM2, PMS1, PMS2, PMS2P1, PMS2P2, PMS2P5, PNKD, PNMT, PNO1, PNPLA3, PNPO, PNRC2, POC1A, PODNL1, PODXL, POFUT1, POFUT2, POFUT3, POGK, POGLUT3, POLA1,
POLA2, POLB, POLD1, POLD2, POLD4, POLDIP2, POLDIP3, POLE, POLE3, POLE4, POLG, POLH, POLI, POLL, POLQ, POLR1A, POLR1C, POLR1E, POLR2D, POLR2I, POLR2J, POLR2J2, POLR2J3, POLR2J4, POLR3C,
POLR3D, POLR3E, POLR3F, POLR3H, POLR3K, POM121C, POM121L2, POMK, POMP, POMT1, POMT2, POMZP3, PON2, PON3, POP1, POP4, POP7, POPDC1, POR, PORCN, POU2AF1, POU6F1, PPARA, PPCDC, PPCS,
PPDPF, PPFIA3, PPFIBP1, PPFIBP2, PPIB, PPIH, PPIL1, PPIL3, PPM1H, PPM1J, PPM1L, PPME1, PPOX, PPP1R12C, PPP1R13B, PPP1R37, PPP1R3D, PPP1R42, PPP1R8, PPP2CB, PPP2R1B, PPP2R3B, PPP2R3C, PPP4R1, PPP4R3B,
PPP4R4, PPP5C, PPP6R2, PPT1, PPWD1, PQBP1, PRC1, PRCC, PRCP, PRDM10, PRDM10-DT, PRDX3, PRDX4, PRDX5, PRDX6, PRELID1, PRELID2, PRELID3A, PREP, PREPL, PRH1-PRR4, PRIM1, PRIM2, PRKAB1, PRKAB2,
PRKACA, PRKACB, PRKAG1, PRKAR2A, PRKAR2B, PRKCG, PRKCI, PRKCSH, PRKDC, PRKN, PRKRA, PRKRIP1, PRMT1, PRMT5, PRMT7, PRMT9, PRNP, PROK2, PRORSD1P, PROSER3, PROX1, PRPF31, PRPF38A, PRPF4, PRPS2,
PRPSAP1, PRPSAP2, PRR12, PRR19, PRR29, PRR34, PRR5-ARHGAP8, PRRC1, PRRG4, PRRT2, PRRT4, PRRX2, PRTFDC1, PRXL2A, PRXL2C, PSAP, PSAT1, PSEN2, PSKH1, PSMA2, PSMA3-AS1, PSMA5, PSMA8, PSMB2, PSMB3,
PSMB7, PSMB8, PSMC3, PSMC3IP, PSMC5, PSMD10, PSMD13, PSMD2, PSMD3, PSMD4, PSMD7, PSME2, PSMG1, PSMG3, PSMG4, PSPH, PSRC1, PTCD1, PTCD2, PTCD3, PTDSS1, PTENP1, PTER, PTGES2, PTGFRN,
PTGR2, PTH2, PTMS, PTPA, PTPDC1, PTPN12, PTPN18, PTPN23, PTPRCAP, PTPRE, PTRH1, PTRH2, PTRHD1, PUDP, PUM3, PURB, PURG, PUS3, PWP1, PWWP2A, PWWP2B, PXDC1, PXK, PXMP2, PXMP4,
PXT1, PXYLP1, PYCR1, PYCR2, PYGB, PYGL, QDPR, QNG1, QPCT, QPCTL, QRSL1, QSER1, QSOX1, QTGAL, QTRT2, R3HCC1, R3HDM1, RAB11B, RAB11FIP2, RAB11FIP5, RAB12, RAB15, RAB1B, RAB20, RAB22A,
RAB23, RAB24, RAB26, RAB27A, RAB28, RAB30, RAB36, RAB39A, RAB3A, RAB3B, RAB40B, RAB4B, RAB4B-EGLN2, RAB5A, RAB9B, RABEP2, RABGEF1, RABGGTA, RABL2A, RABL2B, RABL3, RAD1, RAD18, RAD21L1, RAD51,
RAD51AP1, RAD51C, RAD54B, RAD54L, RAD9A, RAET1G, RAET1K, RAI14, RALA, RALB, RALBP1, RALGAPA1, RALGPS1, RAMAC, RANBP1, RANBP2, RANBP6, RANGAP1, RANGRF, RAP1GAP, RAP2A, RAPGEF3, RAPGEF4, RAPGEF6, RAPH1,
RARG, RARRES1, RARS1, RARS2, RASD1, RASGRF2, RASGRP4, RASL10B, RASL11B, RASSF2, RASSF4, RASSF5, RAVER2, RB1CC1, RBBP4, RBBP5, RBFA, RBFOX2, RBIS, RBKS, RBL1, RBM10, RBM11, RBM12B, RBM15,
RBM18, RBM19, RBM26, RBM3, RBM34, RBM41, RBM42, RBM43, RBM47, RBM4B, RBM7, RBM8A, RBMS2, RBMX2, RBP7, RBPMS2, RBSN, RBX1, RCAN1, RCBTB1, RCC1L, RCCD1, RCE1, RCN1, RCN2,
RCN3, RCOR1, RCOR2, RDH10, RDM1, RECQL, RECQL4, REEP2, REEP4, REEP5, RELA, RELL1, RER1, RERE, RET, RETREG1, RETSAT, REV3L, REX1BD, REXO4, RFC2, RFC3, RFC4, RFK, RFNG,
RFT1, RFTN1, RFWD3, RFX1, RFX7, RFX8, RFXANK, RGS16, RGS17, RGS5, RGS9, RGS9BP, RHBDF2, RHOBTB3, RHOD, RHOQ, RHOT1, RHOT2, RHOV, RHPN1, RHPN2, RIBC2, RIC1, RIC3, RIC8B,
RIDA, RIF1, RILPL1, RIMKLB, RIMOC1, RIMS3, RIN3, RING1, RINL, RIOK1, RIOK2, RIOX2, RIPK2, RIPK3, RIPK4, RIT1, RITA1, RLF, RLIG1, RMI2, RMND1, RMND5A, RMND5B, RMRP, RNASEH1,
RND1, RND2, RNF11, RNF121, RNF122, RNF130, RNF135, RNF138P1, RNF141, RNF144B, RNF20, RNF220, RNF25, RNF32, RNF32-DT, RNF5P1, RNFT2, RNGTT, RNH1, RNLS, RNMT, RNPC3, RNPS1, RNU11, RNU4ATAC,
RNU6ATAC, RO60, ROCK2, ROGDI, ROPN1L, RORB, RORC, RPA1, RPA2, RPAIN, RPAP1, RPAP2, RPAP3, RPE, RPF2, RPIA, RPL10, RPL13, RPL19, RPL23AP7, RPL23AP82, RPL28, RPL34, RPL36A, RPL36A-HNRNPH2,
RPL36AL, RPL37A, RPL39L, RPL4, RPL7L1, RPL9, RPLP0, RPLP1, RPP30, RPP40, RPPH1, RPRD1A, RPRD1B, RPRM, RPRML, RPS12, RPS13, RPS2, RPS21, RPS23, RPS25, RPS28, RPS2P32, RPS4Y1, RPS5,
RPS6KA1, RPS6KA2, RPS6KB1, RPS6KC1, RPUSD1, RPUSD4, RRAGB, RRAGC, RRAGD, RRBP1, RRN3, RRN3P2, RRP15, RRP7A, RRP7BP, RRP8, RRP9, RSAD1, RSAD2, RSF1, RSL1D1, RSPH1, RSPH4A, RSPRY1, RSU1,
RTF1, RTKN2, RTL6, RTL8A, RTN4IP1, RTRAF, RTTN, RUFY2, RUMY2, RUNDC3B, RUNX3, RUSC1, RUSC1-AS1, RUSC2, RUSF1, RUVBL1, RWDD1, RWDD2A, RWDD3, RWDD4, RXYLT1, S100PBP, SAAL1, SACK1F, SAFB,
SAMD1, SAMD12, SAMD14, SAMD8, SAMM50, SAMTOR, SANBR, SAP18, SAP30, SAP30L, SAR1B, SARNP, SARS2, SASS6, SAXO2, SAXO6, SAYSD1, SBDSP1, SCAF11, SCAMP1, SCAMP5, SCAND3, SCAP, SCARB1, SCARB2,
SCARNA17, SCCPDH, SCD, SCFD1, SCFD2, SCLY, SCMH1, SCML1, SCML2, SCN1B, SCN5A, SCPEP1, SCRIB, SCRN2, SCYL2, SCYL3, SDE2, SDF2, SDF2L1, SDHAF1, SDHAF2, SDHAP1, SDHAP2, SDHAP3, SDHC,
SDK2, SDR42E1, SEC14L1, SEC14L5, SEC16A, SEC22A, SEC22C, SEC23A, SEC23IP, SEC24A, SEC24C, SEC61A1, SEC61A2, SEC61B, SEC61G, SEC62, SEH1L, SELENOF, SELENOI, SELENOK, SELENOM, SELENON, SELENOW, SEM1, SEMA3A,
SEMA4B, SEMA4F, SEMA5B, SEMA6C, SENP1, SENP3, SENP3-EIF4A1, SEPHS1, SEPSECS, SEPTIN10, SEPTIN11, SEPTIN3, SEPTIN7, SEPTIN7P2, SEPTIN7P9, SEPTIN9, SERAC1, SERF2, SERGEF, SERHL, SERHL2, SERP1, SERPINE1, SERPINE2, SERTAD2,
SERTAD3, SESN1, SESN3, SESTD1, SETD5, SETD6, SETDB1, SF3A2, SF3B2, SF3B5, SF3B6, SFR1, SFT2D1, SFXN2, SGCB, SGK1, SGMS1, SGO2, SGPL1, SGPP2, SGSH, SGSM1, SGSM2, SH2B1, SH2D5,
SH3BGR, SH3BGRL2, SH3PXD2A, SH3PXD2B, SHCBP1, SHFL, SHISA3, SHISA4, SHISA5, SHISAL2A, SHLD1, SHOC2, SHOX2, SHPRH, SHQ1, SHROOM1, SIDT2, SIK2, SIKE1, SIL1, SIMC1, SIN3B, SIRAL1, SIRT2, SIRT5,
SIVA1, SIX3, SKA1, SKA3, SKAP2, SKIC3, SKIC8, SKP2, SLBP, SLC10A3, SLC10A4, SLC10A7, SLC12A9, SLC15A4, SLC16A1, SLC16A6, SLC17A5, SLC18B1, SLC19A1, SLC1A1, SLC22A15, SLC22A17, SLC22A4, SLC25A1, SLC25A12,
SLC25A13, SLC25A14, SLC25A16, SLC25A19, SLC25A20, SLC25A23, SLC25A24, SLC25A25, SLC25A27, SLC25A28, SLC25A32, SLC25A36, SLC25A4, SLC25A40, SLC25A43, SLC25A44, SLC25A46, SLC25A5-AS1, SLC25A6, SLC26A11, SLC26A2, SLC26A6, SLC27A1, SLC27A2, SLC27A4,
SLC29A2, SLC2A12, SLC2A13, SLC2A4, SLC2A6, SLC2A8, SLC30A1, SLC30A6, SLC30A7, SLC30A9, SLC31A2, SLC33A2, SLC35A1, SLC35A2, SLC35A3, SLC35A4, SLC35A5, SLC35B1, SLC35B3, SLC35E2A, SLC35E2B, SLC35E4, SLC35G2, SLC35H1, SLC36A4,
SLC37A2, SLC38A12, SLC38A6, SLC38A9, SLC39A11, SLC39A13, SLC39A14, SLC40A1, SLC41A1, SLC46A1, SLC46A3, SLC48A1, SLC4A11, SLC4A4, SLC4A8, SLC52A2, SLC66A1, SLC66A3, SLC67A2, SLC6A20, SLC71A2, SLC71A3P, SLC7A11, SLC7A6OS, SLC9A3-OT1,
SLC9A6, SLC9A7, SLC9A7P1, SLC9B1, SLC9D1, SLCO4A1, SLCO4C1, SLF1, SLFN11, SLFN12, SLFN12L, SLFN5, SLIRP, SLIRP-OT1, SLTM, SMAD4, SMAGP, SMARCB1, SMARCC2, SMARCE1, SMC1A, SMC1B, SMC2, SMC6, SMCO4,
SMCR8, SMG1, SMG7, SMG7-AS1, SMG9, SMIM10L2A, SMIM11, SMIM14, SMIM15, SMIM20, SMIM26, SMIM8, SMNDC1, SMPD3, SMTN, SMU1, SMYD2, SMYD3, SMYD4, SMYD5, SNAI1, SNAP25, SNAP47, SNAPC1, SND1,
SNF8, SNHG10, SNHG11, SNHG20, SNHG8, SNHG9, SNORA13, SNORA14B, SNORA16A, SNORA21, SNORA24, SNORA50C, SNORA57, SNORA78, SNORA7A, SNORA80B, SNORD104, SNORD27, SNORD28, SNORD43, SNORD45C, SNORD49B, SNORD50A, SNORD50B, SNORD54,
SNORD55, SNORD58B, SNORD59A, SNORD60, SNORD75, SNORD76, SNORD95, SNRNP200, SNRNP27, SNRNP40, SNRNP48, SNRPC, SNRPD1, SNRPD3, SNRPE, SNTA1, SNX1, SNX11, SNX13, SNX14, SNX17, SNX19, SNX22, SNX24, SNX25,
SNX27, SNX29, SNX3, SNX30, SNX32, SNX4, SNX5, SOCS4, SOCS5, SOCS6, SOD2, SORBS3, SORD, SORT1, SOS2, SOWAHB, SOWAHD, SOX12, SOX30, SP1, SP5, SPA17, SPAG16, SPAG5, SPAG5-AS1,
SPAG7, SPAST, SPATA13, SPATA2, SPATA24, SPATA2L, SPATA32, SPATA33, SPATA4, SPATA6, SPATA7, SPATC1L, SPATS2, SPC24, SPC25, SPCS1, SPCS2, SPDL1, SPDYA, SPECC1, SPEF2, SPG21, SPHK1, SPICE1, SPIDR,
SPIN1, SPIN2B, SPIN3, SPINDOC, SPINK2, SPINT2, SPMIP4, SPNS1, SPNS3, SPOUT1, SPPL2B, SPRED1, SPRING1, SPRY3, SPRY4, SPRYD3, SPRYD4, SPRYD7, SPSB3, SPTBN1, SPTBN5, SPTLC1, SPTSSB, SQLE, SRCIN1,
SRD5A1, SRD5A3, SREBF2, SREK1IP1, SRFBP1, SRGAP2B, SRM, SRP14, SRP54, SRP72, SRPK2, SRPRA, SRRM1, SRSF11, SRSF6, SRXN1, SSBP1, SSBP3, SSBP4, SSH2, SSH3, SSNA1, SSR4, SSU72, ST13,
ST20, ST20-MTHFS, ST3GAL2, ST3GAL3, ST3GAL4, ST3GAL5, ST6GALNAC3, ST7-AS1, ST7-OT4, STAC, STAG3L1, STAG3L2, STAG3L3, STAG3L4, STARD10, STARD3NL, STARD4, STARD5, STARD9, STAT2, STAT3, STAT6, STAU2, STBD1, STIL,
STK11IP, STK16, STK26, STK32C, STK33, STK36, STK39, STK40, STMP1, STON1, STON1-GTF2A1L, STOX1, STPG2, STRA13, STRADB, STRIP2, STT3A, STUB1, STUM, STX11, STX12, STX17, STX18, STX2, STX3,
STX4, STX8, STXBP3, STXBP4, STYXL1, SUCLG2, SUCO, SUGP1, SUGP2, SUGT1, SUGT1P1, SULT1A1, SUMF1, SUMO3, SUOX, SUPT16H, SUPT20H, SUPT3H, SUPT4H1, SUPT6H, SUPV3L1, SURF1, SURF6, SUSD1, SUSD4,
SUV39H1, SUV39H2, SUZ12P1, SVIL, SWAP70, SWT1, SYCE2, SYDE2, SYMPK, SYNGR1, SYNJ2, SYNJ2BP, SYNJ2BP-COX16, SYNPO2, SYP, SYPL2, SYS1-DBNDD2, SYT14, SYTL2, SYVN1, SZT2, TAB1, TACO1, TADA2A, TADA3,
TAF13, TAF1A, TAF2, TAF3, TAF5L, TAF6L, TAF9, TAF9B, TAGLN3, TALDO1, TAMALIN, TANGO6, TAOK1, TAPBPL, TARBP1, TARS1, TARS2, TATDN1, TATDN3, TBC1D1, TBC1D17, TBC1D19, TBC1D2, TBC1D20, TBC1D22A,
TBC1D23, TBC1D31, TBC1D32, TBC1D4, TBC1D7, TBC1D8, TBCB, TBCCD1, TBCD, TBCE, TBCEL, TBCK, TBK1, TBL2, TBX1, TBX6, TCAF1, TCAF2, TCEAL3, TCEAL9, TCEANC, TCF24, TCF25, TCN2, TCOF1,
TCP11L1, TCTN2, TDP1, TDP2, TEAD3, TEC, TECPR2, TECR, TEDC2, TEFM, TELO2, TEN1, TEN1-CDK3, TENT4B, TENT5A, TEPSIN, TERF1, TERT, TESC, TESK1, TEX2, TEX22, TEX264, TEX30, TEX9,
TFAM, TFAP4, TFB1M, TFDP1, TFDP2, TFIP11, TFPT, TGFA, TGFB1I1, TGFBRAP1, TGIF1, TGIF2-RAB5IF, TGS1, THADA, THAP10, THAP12, THAP2, THAP4, THAP5, THAP7, THAP7-AS1, THAP8, THEM6, THG1L, THNSL1,
THNSL2, THOC1, THOC5, THOC6, THOC7, THRAP3, THSD1P1, THUMPD3, THYN1, TIAM1, TICAM1, TICAM2, TICRR, TIFA, TIGAR, TIGD1, TIGD3, TIGD4, TIGD6, TIMM10, TIMM17A, TIMM22, TIMM23, TIMM29, TIMM44,
TIMMDC1, TIMP1, TIPARP-AS1, TIPIN, TJAP1, TK1, TKFC, TLCD1, TLCD2, TLCD3A, TLE2, TLK2, TLL2, TLN1, TLR1, TLR2, TLR3, TLR5, TLR6, TLX2, TM2D1, TM2D2, TM9SF1, TMA16, TMCO1,
TMCO4, TMED2, TMED3, TMED4, TMEFF1, TMEFF2, TMEM106A, TMEM106B, TMEM108, TMEM116, TMEM117, TMEM120B, TMEM121B, TMEM126A, TMEM127, TMEM128, TMEM132E-DT, TMEM134, TMEM135, TMEM138, TMEM141, TMEM143, TMEM147, TMEM14B, TMEM150A,
TMEM151A, TMEM160, TMEM161A, TMEM161B, TMEM167B, TMEM168, TMEM169, TMEM176A, TMEM177, TMEM179B, TMEM18, TMEM183A, TMEM183BP, TMEM186, TMEM192, TMEM200B, TMEM203, TMEM209, TMEM219, TMEM220, TMEM229B, TMEM230, TMEM232, TMEM237, TMEM240,
TMEM244, TMEM25, TMEM250, TMEM255B, TMEM256, TMEM256-PLSCR3, TMEM258, TMEM266, TMEM267, TMEM268, TMEM38B, TMEM39A, TMEM39B, TMEM41A, TMEM42, TMEM43, TMEM44, TMEM45A, TMEM45B, TMEM50A, TMEM52, TMEM53, TMEM59, TMEM63B, TMEM67,
TMEM68, TMEM71, TMEM72-AS1, TMEM74, TMEM80, TMEM86A, TMEM87B, TMEM9, TMEM94, TMEM97, TMOD2, TMPPE, TMSB15B, TMSB4X, TMTC2, TMTC3, TMTC4, TMUB2, TMX1, TMX2, TMX2-CTNND1, TMX4, TNFRSF11A, TNFRSF13B, TNIP3,
TNKS2, TNPO1, TNPO3, TNRC6B, TNS2, TOGARAM1, TOLLIP, TOMM20L, TOMM22, TOMM40, TOMM5, TOMM6, TOMM70, TONSL, TOP1MT, TOP2B, TOP3A, TOP3B, TOP6BL, TOPBP1, TOR1B, TOR2A, TOR3A, TOR4A, TOX4,
TP53BP1, TP53INP2, TP53TG1, TPCN2, TPD52L2, TPGS1, TPGS2, TPR, TPRG1L, TPRKB, TPST1, TPX2, TRABD, TRADD, TRAF3IP2-AS1, TRAIP, TRAK2, TRAM2, TRANK1, TRAP1, TRAPPC1, TRAPPC11, TRAPPC13, TRAPPC2, TRAPPC2B,
TRAPPC2L, TRAPPC4, TRAPPC8, TRIAP1, TRIM13, TRIM2, TRIM23, TRIM32, TRIM38, TRIM45, TRIM46, TRIM61, TRIM69, TRIP11, TRIP12, TRIQK, TRMT10B, TRMT10C, TRMT13, TRMT1L, TRMT2A, TRMT2B, TRMT5, TRMT61A, TRMT61B,
TRNT1, TROAP, TRPC1, TRPS1, TRPT1, TSC1, TSC2, TSC22D1, TSEN15, TSEN2, TSEN34, TSG101, TSGA10, TSHR, TSKU, TSN, TSNARE1, TSPAN15, TSPAN17, TSPAN33, TSPAN4, TSPAN7, TSPAN9, TSPYL4, TSPYL5,
TSR1, TSR3, TST, TSTD2, TTC12, TTC13, TTC14, TTC21B, TTC23L, TTC27, TTC28, TTC28-AS1, TTC29, TTC3, TTC38, TTC4, TTC41P, TTC5, TTC8, TTF2, TTI1, TTI2, TTK, TTLL1, TTLL13,
TTLL3, TTLL5, TTLL6, TTLL7, TTLL9, TTPAL, TTYH2, TUBB4A, TUBB4B, TUBBP5, TUBE1, TUBG2, TUBGCP3, TUBGCP4, TUBGCP5, TUFM, TUFT1, TUG1, TUT4, TVP23B, TVP23C, TVP23C-CDRT4, TWF1, TWNK, TWSG1,
TXLNB, TXN2, TXNDC12, TXNDC16, TXNDC17, TXNDC5, TXNL1, TXNRD1, TXNRD2, TXNRD3, TYK2, TYMSOS, TYRO3, TYW2, TYW5, U2AF1, U2SURP, UACA, UAP1, UBA52, UBA7, UBAP1, UBAP2, UBAP2L, UBB,
UBE2C, UBE2D3, UBE2D4, UBE2E2, UBE2E3, UBE2G2, UBE2M, UBE2Q2, UBE2Q2P1, UBE2V1, UBE2V2, UBE2W, UBE3B, UBE3C, UBE4A, UBFD1, UBL5, UBL7, UBLCP1, UBN1, UBN2, UBR7, UBTD1, UBXN1, UBXN10,
UBXN2A, UBXN6, UBXN8, UCHL3, UCHL5, UCKL1, UEVLD, UFC1, UFD1, UFL1, UFM1, UFSP2, UGDH, ULBP1, ULBP2, ULBP3, UMODL1, UMPS, UNC13B, UNC45A, UNC79, UNC93B1, UNK, UPF3A, UPK3A,
UPRT, UQCC1, UQCC2, UQCC5, UQCR10, UQCRC2, UQCRQ, URB1, URB1-DT, URGCP, USE1, USO1, USP13, USP18, USP2, USP28, USP34, USP35, USP4, USP43, USP45, USP46, USP49, USP5, USP51,
USP53, USP8, USP9X, USPL1, UST, UTP14A, UTP18, UTP20, UTP23, UTP25, UTP3, UTP4, UTP6, UTS2B, UXT, VAMP2, VAMP3, VAMP7, VANGL2, VAPB, VASH2, VASN, VAV2, VCF2, VCPKMT,
VDAC1, VDAC3, VEZF1, VEZT, VIPR2, VIRMA, VKORC1L1, VMA12, VMA21, VPS13B, VPS16, VPS26C, VPS28, VPS33A, VPS35, VPS35L, VPS37A, VPS37C, VPS37D, VPS41, VPS45, VPS4B, VPS50, VPS53, VPS54,
VRK1, VRK3, VSIG10, VTA1, VTI1A, VTI1B, VTRNA1-3, VWA1, VWA8, VWCE, WARS1, WARS2, WASHC2A, WASHC2C, WASHC4, WASHC5, WBP11, WBP2, WBP2NL, WDHD1, WDPCP, WDR1, WDR12, WDR13, WDR17,
WDR18, WDR19, WDR20, WDR25, WDR3, WDR35, WDR37, WDR38, WDR4, WDR45, WDR47, WDR5, WDR53, WDR55, WDR59, WDR5B, WDR6, WDR62, WDR73, WDR75, WDR77, WDR81, WDR83OS, WDR86, WDR87,
WDR89, WDR91, WDR93, WDSUB1, WFS1, WHAMMP3, WIPF1, WIPF2, WIPI1, WIPI2, WIZ, WNK3, WSB2, WTAP, WWC1, WWC2, WWC2-AS2, WWP2, WWTR1-AS1, XAB2, XBP1, XKR7, XKR8, XKR9, XPC,
XPO4, XPO5, XPO7, XPOT, XRCC1, XRCC2, XRCC3, XRRA1, XYLB, XYLT2, YAE1, YAF2, YBEY, YES1, YIF1A, YIF1B, YIPF1, YIPF2, YIPF3, YIPF4, YJU2, YJU2B, YME1L1, YPEL1, YPEL3,
YRDC, YTHDF3, YWHAG, YWHAH-AS1, ZBBX, ZBED11, ZBED3, ZBED5, ZBED8, ZBTB14, ZBTB17, ZBTB20, ZBTB21, ZBTB25, ZBTB26, ZBTB35, ZBTB39, ZBTB40, ZBTB44, ZBTB45, ZBTB48, ZBTB49, ZBTB5, ZBTB6, ZBTB7A,
ZC2HC1A, ZC3H12C, ZC3H13, ZC3H14, ZC3H18, ZC3H8, ZC3HAV1L, ZC3HC1, ZCCHC10, ZCCHC17, ZCCHC18, ZCCHC7, ZCCHC9, ZDHHC12, ZDHHC14, ZDHHC15, ZDHHC16, ZDHHC2, ZDHHC21, ZDHHC23, ZDHHC3, ZDHHC4, ZDHHC6, ZDHHC7, ZDHHC8,
ZDHHC9, ZFAND1, ZFAND2B, ZFAND3, ZFAND4, ZFAS1, ZFAT, ZFC3H1, ZFHX3, ZFP1, ZFP2, ZFP28, ZFP3, ZFP30, ZFP37, ZFP41, ZFP62, ZFP64, ZFP69, ZFP69B, ZFP82, ZFP90, ZFPL1, ZFTA, ZFYVE1,
ZFYVE16, ZFYVE19, ZFYVE21, ZFYVE26, ZFYVE9, ZGPAT, ZGRF1, ZHX1-C8orf76, ZIK1, ZKSCAN3, ZKSCAN4, ZKSCAN7, ZMAT3, ZMAT5, ZMIZ1, ZMPSTE24, ZMYM1, ZMYM5, ZMYND12, ZMYND15, ZMYND19, ZNF100, ZNF107, ZNF114, ZNF12,
ZNF132, ZNF133, ZNF134, ZNF135, ZNF140, ZNF141, ZNF142, ZNF143, ZNF155, ZNF16, ZNF165, ZNF169, ZNF17, ZNF174, ZNF175, ZNF180, ZNF182, ZNF184, ZNF189, ZNF197, ZNF20, ZNF202, ZNF204P, ZNF208, ZNF212,
ZNF213, ZNF215, ZNF221, ZNF222, ZNF223, ZNF225, ZNF226, ZNF229, ZNF23, ZNF230, ZNF234, ZNF239, ZNF24, ZNF248, ZNF250, ZNF254, ZNF257, ZNF260, ZNF263, ZNF264, ZNF271P, ZNF274, ZNF277, ZNF28, ZNF281,
ZNF284, ZNF286A, ZNF286B, ZNF296, ZNF30, ZNF302, ZNF317, ZNF32, ZNF321P, ZNF322, ZNF324, ZNF324B, ZNF331, ZNF333, ZNF334, ZNF337, ZNF33A, ZNF33B, ZNF345, ZNF346, ZNF35, ZNF350, ZNF354B, ZNF354C, ZNF362,
ZNF37A, ZNF382, ZNF384, ZNF385A, ZNF391, ZNF396, ZNF397, ZNF398, ZNF408, ZNF41, ZNF417, ZNF418, ZNF419, ZNF420, ZNF428, ZNF429, ZNF43, ZNF432, ZNF433, ZNF438, ZNF44, ZNF440, ZNF442, ZNF443, ZNF444,
ZNF445, ZNF446, ZNF45, ZNF451, ZNF460, ZNF461, ZNF468, ZNF470, ZNF471, ZNF473CR, ZNF480, ZNF484, ZNF485, ZNF486, ZNF487, ZNF488, ZNF491, ZNF492, ZNF496, ZNF501, ZNF502, ZNF503-AS2, ZNF510, ZNF513, ZNF518B,
ZNF519, ZNF524, ZNF525, ZNF527, ZNF528, ZNF529, ZNF540, ZNF542P, ZNF543, ZNF544, ZNF546, ZNF547, ZNF548, ZNF549, ZNF557, ZNF559-ZNF177, ZNF561, ZNF562, ZNF564, ZNF565, ZNF566, ZNF568, ZNF57, ZNF571, ZNF572,
ZNF574, ZNF576, ZNF577, ZNF578, ZNF582, ZNF594, ZNF595, ZNF597, ZNF599, ZNF605, ZNF613, ZNF614, ZNF615, ZNF618, ZNF619, ZNF620, ZNF621, ZNF622, ZNF627, ZNF629, ZNF630, ZNF658, ZNF670, ZNF670-ZNF695, ZNF671,
ZNF672, ZNF674, ZNF675, ZNF677, ZNF684, ZNF69, ZNF696, ZNF7, ZNF70, ZNF700, ZNF701, ZNF702P, ZNF707, ZNF709, ZNF71, ZNF714, ZNF717, ZNF721, ZNF726, ZNF74, ZNF746, ZNF747, ZNF76, ZNF761, ZNF763,
ZNF764, ZNF765, ZNF768, ZNF77, ZNF773, ZNF774, ZNF777, ZNF778, ZNF780B, ZNF781, ZNF782, ZNF783, ZNF784, ZNF785, ZNF786, ZNF787, ZNF79, ZNF790, ZNF791, ZNF793, ZNF799, ZNF8, ZNF81, ZNF813, ZNF816,
ZNF816-ZNF321P, ZNF829, ZNF830, ZNF835, ZNF837, ZNF843, ZNF845, ZNF846, ZNF850, ZNF853, ZNF875, ZNF879, ZNF880, ZNFX1, ZNG1B, ZNRF2P2, ZNRF3, ZPBP, ZPR1, ZRANB3, ZSCAN12, ZSCAN2, ZSCAN20, ZSCAN21, ZSCAN22,
ZSCAN25, ZSCAN26, ZSCAN30, ZSCAN32, ZSCAN9, ZSWIM4, ZSWIM5, ZSWIM6, ZSWIM7, ZW10, ZWILCH, ZWINT, ZYX, ZZEF1, ZZZ3

Gene list: H3K4me3_CD4+ CD25+ CD127- Treg Primary Cells
